GO term: regulation of apoptotic DNA fragmentation
Species: Mus musculus
Database: Gene Ontology annotations
Description: Any process that modulates the frequency, rate or extent of apoptotic DNA fragmentation.
Identifier: GO:1902510
Synonyms: regulation of DNA catabolic process during apoptosis; regulation of DNA catabolism during apoptosis; regulation of DNA fragmentation involved in apoptotic nuclear change; regulation of endonucleolytic DNA catabolic process involved in apoptosis
Parent terms: is a regulation of DNA catabolic process
Regulates: regulates apoptotic DNA fragmentation
Child terms with annotated genes: negative regulation of apoptotic DNA fragmentation (3); positive regulation of apoptotic DNA fragmentation (7)
Aspect: biological process
Evidence codes: IDA direct assay; IGI genetic interaction

Genes annotated directly (3):
- Apaf1 (apoptotic peptidase activating factor 1): acts upstream of or within, IGI with Cops4 (occurs in CNS neuron (sensu Vertebrata); occurs in cerebral cortex) PMID:15703386
- Cidea (cell death-inducing DNA fragmentation factor, alpha subunit-like effector A): involved in, IDA PMID:9564035
- Aifm1 (apoptosis-inducing factor, mitochondrion-associated 1): acts upstream of or within, IGI with Apaf1 (occurs in CNS neuron (sensu Vertebrata); occurs in cerebral cortex) PMID:15703386

Further genes annotated to more specific terms (10):
Bax Casp3 Dffa Dffb Endog Gata5 Hsf1 Igfbp3 Il6 Nmnat1
